# Ocular Onchocerciasis

Organism: Rattus norvegicus
Source: Rat Genome Database disease ontology annotations
Evidence codes: ISO sequence orthology

Filarial infection of the eyes transmitted from person to person by bites of Onchocerca volvulus-infected black flies. The microfilariae of Onchocerca are thus deposited beneath the skin. They migrate through various tissues including the eye. Those persons infected have impaired vision and up to 20% are blind. The incidence of eye lesions has been reported to be as high as 30% in Central America and parts of Africa.

Genes annotated directly (2):
- Tlr4 (toll-like receptor 4): ISO PMID:11884755
- Il1r1 (interleukin 1 receptor type 1): ISO PMID:19168746

Identifier: DOID:9007599
Synonyms: Ocular Onchocerciases; River Blindness
Parent terms: is a onchocerciasis; is a Parasitic Eye Infections
